# NAD+- protein-lysine ADP-ribosyltransferase activity (GO:0140804)

Organism: Homo sapiens
Source: miEAA, GO Annotations indirect mature

microRNAs (28):
- hsa-let-7a-5p
- hsa-let-7b-5p
- hsa-let-7c-5p
- hsa-let-7d-5p
- hsa-let-7e-5p
- hsa-let-7f-5p
- hsa-let-7g-5p
- hsa-let-7i-5p
- hsa-miR-124-3p
- hsa-miR-192-5p
- hsa-miR-193b-3p
- hsa-miR-202-3p
- hsa-miR-215-5p
- hsa-miR-218-5p
- hsa-miR-3714
- hsa-miR-3910
- hsa-miR-3943
- hsa-miR-4323
- hsa-miR-4458
- hsa-miR-4500
- hsa-miR-4635
- hsa-miR-506-3p
- hsa-miR-526b-5p
- hsa-miR-5582-5p
- hsa-miR-590-3p
- hsa-miR-630
- hsa-miR-6769a-3p
- hsa-miR-98-5p
